# sclerosteosis 2

Organism: Homo sapiens
Source: Alliance of Genome Resources disease annotations
Evidence codes: IAGP association of genotype and phenotype; IEA electronic annotation

A sclerosteosis that has material basis in heterozygous or homozygous mutation in the LRP4 gene on chromosome 11p11.

Associated genes (1):
- LRP4 (LDL receptor related protein 4): implicated, IAGP | implicated via orthology, IEA based on Lrp4 (Mmu)

Identifier: DOID:0060757
Synonyms: SOST2
Parent terms: is a autosomal dominant disease; is a autosomal recessive disease; is a sclerosteosis
